GeneRIF Biological Term Annotations
Organism: Homo sapiens
Source: Harmonizome
Statements describing functions of genes distilled from biomedical publications

## pubertygroup
Genes: IGF1, LEP

## bodiesreview
Genes: PRKN, SNCA

## deathare
Genes: BCL2L1, BCL2L11, CFLAR

## ischemiareview
Genes: HMOX1, MMP9

## lineageassociated
Genes: FOXP3, ID2, ID4

## ivs42ag
Genes: D2HGDH, EPCAM

## factorn
Genes: HSP90AB1, PPIA

## geneswith
Genes: LTA, TNF

## bindingrelease
Genes: ERO1A, PDIA2

## tumorignenesis
Genes: FOXM1, OGT

## activityloss
Genes: BRCA1, NR3C1

## pressuredependent
Genes: CHRM2, CHRM3

## factorhepatocyte
Genes: HGF, MYC

## tumorsthis
Genes: MAPK9, NFKB1

## pmlraralpharxr
Genes: PML, RARA

## proteind
Genes: DMBT1, SFTPD

## signalingreview
Genes: DGKE, FAS, NR3C1, P2RX3

## factorss1
Genes: C5, TGFB1

## levelsreview
Genes: MME, PTPN1

## ears
Genes: EDN1, GJB2, GJB6, SLC26A4, SOX10, TRPS1

## pubertycdp
Genes: IGF1, NPY

## activityindependent
Genes: CASP3, PLD2, TERT

## ischemiarelated
Genes: IL33R, PARP1, TRPM7

## responsestatus
Genes: BTLA, TNFRSF14

## dominantnegatively
Genes: ARL2BP, G3BP1, TARDBP

## proteincoupling
Genes: GRK2, GRM1

## apoptosisstimulating
Genes: ITGAV, ITGB3, PPP1R13L, TP53BP2

## protein1beta
Genes: CCL4, IL1B

## domainswapping
Genes: FOXP2, GRB2, POLI

## membraneexpressed
Genes: AGER, CX3CL1

